Organism: Candida albicans SC5314
Source: Candida Genome Database phenotype annotations

Genes whose perturbation gives this phenotype (3):
- HST3 (NAD-dependent histone deacetylase): null, heterozygous diploid, classical genetics PMID:23417560
- PNC1 (nicotinamidase): null, homozygous diploid, classical genetics, nicotinamide at 1¿5 mM PMID:33155404
- SWR1 (chromatin-remodeling protein): null, homozygous diploid, classical genetics PMID:25862154

Phenotype: resistance to chemicals: decreased (nicotinamide)
Parent terms: is a resistance to chemicals: decreased
